# combined oxidative phosphorylation deficiency 27

Organism: Danio rerio
Source: Alliance of Genome Resources disease annotations
Evidence codes: IEA electronic annotation

A combined oxidative phosphorylation deficiency that has material basis in homozygous or compound heterozygous mutation in the CARS2 gene on chromosome 13q34.

Associated genes (1):
- cars2 (cysteinyl-tRNA synthetase 2, mitochondrial): implicated via orthology, IEA based on CARS2 (Hsa)

Identifier: DOID:0111489
Synonyms: CARS2-RELATED CONDITION; combined oxidative phosphorylation defect type 27; COXPD27
Parent terms: is a autosomal recessive disease; is a combined oxidative phosphorylation deficiency
